Organism: Homo sapiens
Source: TFLink, small-scale evidence

Targets (3):
- MSMB (microseminoprotein beta): inferred by curator [TRRUST]; PMID 15937477, 29087512
- PMP22 (peripheral myelin protein 22): inferred by curator [TRRUST]; PMID 15937477, 29087512
- PXMP2 (peroxisomal membrane protein 2): inferred by curator [TRRUST]; PMID 15937477, 29087512

Transcription factor: CNOT7 (CCR4-NOT transcription complex subunit 7)
